RAB6C (Homo sapiens): relations recorded in MSigDB transcription factor motif sets

RAB6C has its expression controlled by FOXA2; FOXL1; FOXO4; GATA1; POU2F1; POU3F2; TEF.